dephosphorylation (GO:0016311)
Danio rerio, FishEnrichr library GO Biological Process 2018

Set type: genes annotated to a Gene Ontology biological process

Genes (49):
cttnbp2nla, cttnbp2nlb, dusp12, dusp16, dusp29, dusp6, dusp7, dusp8a, dusp8b, ephx2, hdhd2, lhpp, LOC794598, pdxp, pgp, phlpp1, plpp1a, plpp2a, plpp2b, plpp3, plpp4, plpp5, plppr1, plppr2a, plppr2b,
plppr3a, plppr3b, plppr4a, plppr5a, plppr5b, ppap2d, ppm1e, ppm1f, ppp2r3a, ppp2r3b, ppp2r5a, ppp2r5b, ppp2r5ca, ppp2r5cb, ppp2r5d, ppp2r5ea, ppp2r5eb, ppp4r2a, ppp4r2b, shoc2, si:ch211-195b15, si:dkey-1h4, thnsl2, ublcp1
